# HOXC13 (homeobox C13)

Organism: Homo sapiens
Source: ChEA3 tissue library, prostate
Content: genes co-expressed with the factor in samples of this tissue

Co-expressed genes (300):
PCCB, MAGEA6, HTR2C, MAGEA3, ETFA, ECHS1, MAGEA2, BP-2171C21.4, ECH1, MPP2, ST3GAL1, CYP2C18, EID1, MAGEA2B, AIFM1, YIF1B, NDUFB4, CBX8, YWHAE, MAGEF1, ARF3, GHITM, PRDX2, ZIC2, ZNF287,
GTF2H2B, EEF1A2, DIRAS1, CSAG1, LYPD8, LDOC1, USP5, CYREN, APLP1, SPATA20, PNMA6A, ODAD3, ATP5F1B, ACO2, MAGEA12, LPCAT3, ETV2, MACIR, RP11-266L9.4, SDSL, PIERCE1, RGS9BP, ACADS, RTL6, THAP8,
MRPS27, REPIN1, MB, TNFSF13, PHYH, CSAG3, ABCD1, MRPL49, AP1M2, CDRT15P10, PRKD1, MYO5BP2, CCDC87, OGDH, MAGEE1, TPI1P2, ACAT1, ABCF3, MMP15, GTF2E1, C11orf71, SHBG, MAPK8IP1, PMS2, TP53TG3,
ACOT2, SEC61A1, AP1S1, NIPSNAP1, PFKM, KDM6A, NDUFAF1, WDR88, DGKQ, KDM1B, MDH2, CYP2C19, LMX1B, ALOX15, RP5-1028K7.3, MID1IP1, PEX5, THNSL1, POLRMTP1, RMDN3, CDK5, SLC25A11, SOWAHB, SLC27A2, CCDC106,
HSD17B1P1, SURF1, RP11-341B24.3, CSAG4, PIK3R2, PLEKHB1, SEPHS2, CLDND2, MICU1, NKIRAS2, TLE6, TMEM63C, FECH, SEPTIN3, EPHX1, SLC39A3, LDHD, PNMA6B, DLD, VAMP7, GPRASP2, GSC, KIF3B, MBOAT7, PRDM12,
HPR, GRK1, GSS, ATIC, PARD6A, UBB, MTCH2, AF131216.1, LARS2, MME, HOXC12, EFNA3, SPIN2B, HCN2, ADCK2, JPT1, TIGD3, RBM15B, GARIN5A, DOLK, RNF208, PEX12, PODXL2, ZNHIT2, PDX1,
STK32C, FBXL17, EID2, USP54, RTN3, C19orf73, C9orf43, PEX19, GPAM, TST, FAM174C, ARPIN-AP3S2, GLE1, UBQLN2, MLF2, RPA1, PRDX3, R3HCC1, NLRX1, LAGE3, DOLPP1, SEC23B, TMX2, EEFSEC, GRB10,
ZNF467, HINT2, ATG4A, MTFR1, HNRNPL, PNPO, DPCD, UNC45A, LNX2, STXBP5L, MTPN, CRB3, PEX16, FANCF, NECAP1, ATP5MF-PTCD1, FXR2, NEIL2, ELL3, MRPL37, RP11-738O11.13, CYSRT1, HMBS, MICU2, C16orf96,
FOLH1, GLTPD2, COPG2, TMEM187, POLD2, GAMT, EN2, COX7B2, SWI5, APEH, PEX11G, WNT10B, ATP6V0D1, CCAR2, PRRG1, RNF224, DDX28, ASPHD1, MBLAC2, NETO1, COX5A, HYOU1, FAF2, TP53TG3F, PSKH1,
MED29, DPP3, RAD23B, ALAS1, OXLD1, NSF, AIMP2, RP11-1415C14.3, MLLT1, RPL7A, BCAP31, TSPYL1, GSR, GTF2A1, PSMD3, SMG8, CBX6, KBTBD4, RCN2, RAB6B, TKFC, SCAND1, ZNF232, UFSP1, MPDU1,
TP53TG3B, AC018755.16, TAF6L, PRPS1, ATPAF1, RP11-178C3.1, TIMMDC1, NDUFV1, SMKR1, CS, RNF6, NLRP2, FAM120AOS, NHLRC4, HOXC6, NALF2, BEX3, STRAP, FARSA, ATP2B1, MYADML2, SNN, SELENBP1, HSD17B10, RNF187,
NIPSNAP3A, YWHAG, FAM174A, MKS1, MLF1, MOSPD3, AC007325.4, ABCC6P2, RAB3A, SLC25A10, ELAVL1, EMC6, HSD17B8, SHMT1, PLPPR2, GID8, GALR2, NSMCE3, EIF2AK1, GTF2H2, F12, GAS2L1, EIF4A1, ACY1, PRKACB
